# cataract 30

Organism: Homo sapiens
Source: Rat Genome Database disease ontology annotations
Evidence codes: EXP inferred from experiment; IAGP association of genotype and phenotype; ISS sequence or structural similarity

A cataract that has material basis in heterozygous mutation in the VIM gene on chromosome 10p13.

Genes annotated directly (1):
- VIM (vimentin): EXP from CTD; IAGP from OMIM; IAGP from ClinVar PMID:25741868; 2 more

Identifier: DOID:0110248
Synonyms: CATARACT 30, MULTIPLE TYPES; Cataract 30, pulverulent; cataract Coppock-like; Cataract, Nuclear Diffuse Nonprogressive; CTRCT30; Dusty cataract
Parent terms: is a autosomal dominant disease; is a cataract
